# phosphatidylcholine phospholipase C activity

Organism: Sus scrofa
Source: Gene Ontology annotations
Aspect: molecular function
Evidence codes: IEA electronic annotation; ISS sequence or structural similarity

Catalysis of the reaction: a 1,2-diacyl-sn-glycero-3-phosphocholine + H2O = a 1,2-diacyl-sn-glycerol + H+ + phosphocholine.

Genes annotated directly (2):
- SGMS1 (sphingomyelin synthase 1): enables, ISS
- SMPD1 (sphingomyelin phosphodiesterase 1): enables, IEA

Identifier: GO:0034480
Synonyms: phosphatidylcholine phospholipase C-type activity; phospholipase C, acting on phosphatidylcholine
Parent terms: is a C-type glycerophospholipase activity
